Organism: Mus musculus
Source: RegNetwork

Targets (62):
Epop Hmgcll1 Ctsj Fbxl20 Slc17a7 Dcc Eln Ski Sstr1 Pim3 Hmgb2 Lypd6b Meis2 Mtmr4 Tnfrsf21 Lrrk1 Hand1 Tmem19 Nr2c2ap Mettl14 Ric8b Lpl Saxo6 Ap4b1 Jak3
Plcxd3 Ccl19 Ntrk2 Gtpbp10 Medag Emb Elavl3 Fbxo33 Tex21 Slc2a4 Samd8 Son Ppp2cb Zfp827 Bmper Pigo Akna Plekhg5 Atrx Lca5 Sars1 Zfp511 Tatdn1 Obsl1 Eif1b
Kcnc1 Lrp12 Larp1 Slc6a19os Zdhhc9 Ccdc32 Lpar1 Smarcd2 Lrrc1 Osr1 Jtb Fzd5

Regulator: mmu-miR-701-5p
